Organism: Danio rerio
Source: Alliance of Genome Resources disease annotations
Evidence codes: IEA electronic annotation

Associated genes (1):
- aaas (aladin WD repeat nucleoporin): implicated via orthology, IEA based on AAAS (Hsa), Aaas (Mmu)

Disease: triple-A syndrome
A syndrome characterized by achalasia, adrenal insufficiency and alacrima and has material basis in mutations in the AAAS gene that encodes ALADIN within the nuclear envelope and results in dysfunction of the autonomic nervous system.
Identifier: DOID:0050602
Synonyms: AAAS; AAAS-RELATED CONDITION; AAAS-RELATED DISORDERS; AAA syndrome; ACHALASIA-ADDISONIANISM-ALACRIMA (TRIPLE-A) SYNDROME; achalasia-addisonianism-alacrima syndrome
Parent terms: is a autosomal recessive disease; is a syndrome; is a Adrenal Insufficiency; is a achalasia
